Cell type: CD4 T cells, Tonsil
Species: Homo sapiens
Database: singleCellBase
Subtypes: CD4 T follicular helper (tfh) cells
Papers: Enhancing WNT Signaling Restores Cortical Neuronal Spine Maturation and Synaptogenesis in Tbr1 Mutants
Tissue: Tonsil

Markers, PMID 31072818 (2):
ASCL2 BCL6
